Set: Calcium measurement
Species: Homo sapiens
Database: Enrichr library DisGeNET
Set type: genes associated with a disease
Resource: https://www.disgenet.org

Genes (12):
- MIX23 (mitochondrial matrix import factor 23)
- WDR81 (WD repeat domain 81)
- GCKR (glucokinase regulator)
- CSTA (cystatin A)
- ARID1B (AT-rich interaction domain 1B)
- PARP9 (poly(ADP-ribose) polymerase family member 9)
- DGKD (diacylglycerol kinase delta)
- CYP24A1 (cytochrome P450 family 24 subfamily A member 1)
- CASR (calcium sensing receptor)
- CARS1 (cysteinyl-tRNA synthetase 1)
- FAM162A (family with sequence similarity 162 member A)
- KPNA1 (karyopherin subunit alpha 1)
